Organism: Mus musculus
Source: MSigDB 2026.2.Mm, Mammalian Phenotype Ontology

Members (58):
- Adgrg6 (adhesion G protein-coupled receptor G6)
- Akap13 (A kinase anchor protein 13)
- Ankrd17 (ankyrin repeat domain 17)
- Bmp10 (bone morphogenetic protein 10)
- Btaf1 (B-TFIID TATA-box binding protein associated factor 1)
- Calr (calreticulin)
- Csnk2a1 (casein kinase 2, alpha 1 polypeptide)
- Dll4 (delta like canonical Notch ligand 4)
- Fadd (Fas associated via death domain)
- Fgf16 (fibroblast growth factor 16)
- Foxh1 (forkhead box H1)
- Gata4 (GATA binding protein 4)
- Gata5 (GATA binding protein 5)
- Grk2 (G protein-coupled receptor kinase 2)
- Gys1 (glycogen synthase 1, muscle)
- Itgav (integrin alpha V)
- Jarid2 (jumonji and AT-rich interaction domain containing 2)
- Jmjd6 (jumonji domain containing 6)
- Jup (junction plakoglobin)
- Kdm6a (lysine (K)-specific demethylase 6A)
- Lats2 (large tumor suppressor 2)
- Lemd2 (LEM domain containing 2)
- Map3k3 (mitogen-activated protein kinase kinase kinase 3)
- Mapk7 (mitogen-activated protein kinase 7)
- Mecom (MDS1 and EVI1 complex locus)
- Med1 (mediator complex subunit 1)
- Med24 (mediator complex subunit 24)
- Mef2c (myocyte enhancer factor 2C)
- Megf8 (multiple EGF-like-domains 8)
- Men1 (multiple endocrine neoplasia 1)
- Mospd3 (motile sperm domain containing 3)
- Mycn (Mycn proto-oncogene, bHLH transcription factor)
- Myh10 (myosin, heavy polypeptide 10, non-muscle)
- Myl7 (myosin, light polypeptide 7, regulatory)
- Ncoa6 (nuclear receptor coactivator 6)
- Nodal (nodal growth differentiation factor)
- Notch1 (notch 1)
- Nrg1 (neuregulin 1)
- Pdcd10 (programmed cell death 10)
- Pdlim3 (PDZ and LIM domain 3)
- Pkp2 (plakophilin 2)
- Rbm24 (RNA binding motif protein 24)
- Rbp4 (retinol binding protein 4, plasma)
- Rbpj (recombination signal binding protein for immunoglobulin kappa J region)
- Rxra (retinoid X receptor alpha)
- Shc1 (src homology 2 domain-containing transforming protein C1)
- Slc8a1 (solute carrier family 8 (sodium/calcium exchanger), member 1)
- Smyd1 (SET and MYND domain containing 1)
- Sptbn1 (spectrin beta, non-erythrocytic 1)
- Tead1 (TEA domain family member 1)
- Tgfb2 (transforming growth factor, beta 2)
- Tgfbr3 (transforming growth factor, beta receptor III)
- Ttn (titin)
- Txnrd2 (thioredoxin reductase 2)
- Ubp1 (upstream binding protein 1)
- Wasf2 (WASP family, member 2)
- Wnk1 (WNK lysine deficient protein kinase 1)
- Zfp36l1 (zinc finger protein 36, C3H type-like 1)

Set: MP_MYOCARDIAL_TRABECULAE_HYPOPLASIA
decrease in the number of normal cells in normal arrangement in the myocardial trabeculae, typically resulting in decreased size
Exact source: MP:0010503
